# diencephalon development (GO:0021536)

Organism: Mus musculus
Source: miEAA, GO Annotations indirect mature

microRNAs (13):
mmu-miR-466i-5p, mmu-miR-98-5p, mmu-miR-466l-5p, mmu-miR-190a-5p, mmu-miR-675-3p, mmu-miR-466k, mmu-miR-148a-3p, mmu-miR-19b-3p, mmu-miR-340-5p, mmu-miR-146a-5p, mmu-miR-466d-5p, mmu-miR-3109-3p, mmu-miR-181a-5p
